Curated Gene Ontology annotations of one organism
Evidence codes: ISS sequence or structural similarity

host cell plasma membrane (cellular component, GO:0020002)
- gag (Gag polyprotein): located in, ISS

virion membrane (cellular component, GO:0055036)
- gag: located in, ISS

Organism: HIV-2 B_UC1
